Organism: Homo sapiens
Source: Harmonizome dataset CTD Gene-Chemical Interactions
Set type: chemical
Association: gene-chemical associations by manual literature curation
Measurement: association by literature curation

Genes (56):
ABCB1 ABCC6 ACO1 ADRB2 AHR ALB APP BCL2 BNIP3 CA1 CA2 CASP3 CAT CCL2 CDKN1A CXCL1 CXCL2 CXCL8 EPAS1 EPO ESR1 F2 GPX1 HDAC8 HIF1A
HMOX1 IFNG IGF1 IGF2 IL1B IL4 IL6 INSR IRS4 JUN KEAP1 MAPK1 MAPK3 METAP2 MT4 NDRG1 NFE2L2 NR3C1 P2RX4 PARP1 PDCD4 RELA SLC11A2 SLC39A14 SLC39A8
SLC40A1 SOD2 TGFB1 TNF TP53 VEGFA

Set: Cobalt
A cobalt group element atom that has formula Co. (Chemical Entities of Biological Interest Ontology, CHEBI_27638)
Link: http://ctdbase.org/detail.go?type=chem&acc=D003035
